Gene list: CNSONLY NODE1460
Species: Homo sapiens
Database: SignatureDB (Staudt laboratory)

Genes (18):
ATP13A2, ATP6V0E2, CALM1, CBX6, CLASP2, CLSTN1, DPYSL2, IDS, KIAA0513, MAPRE2, MOAP1, NDRG3, PEA15, PPP3CA, PPP3CB, PRKACB, RNF41, TUBA1A
